Organism: Homo sapiens
Source: Harmonizome dataset GO Molecular Function Annotations 2015
Set type: molecular function

Genes (106):
- APEX2 (apurinic/apyrimidinic endodeoxyribonuclease 2)
- DNASE1L3 (deoxyribonuclease 1L3)
- ERCC4 (ERCC excision repair 4, endonuclease catalytic subunit)
- OGG1 (8-oxoguanine DNA glycosylase)
- DNASE1L1 (deoxyribonuclease 1 like 1)
- ELAC2 (elaC ribonuclease Z 2)
- RNASE8 (ribonuclease A family member 8)
- ALKBH1 (alkB homolog 1, histone H2A dioxygenase)
- RNASE3 (ribonuclease A family member 3)
- RPP38 (ribonuclease P/MRP subunit p38)
- DIS3 (DIS3 exosome endoribonuclease and 3'-5' exoribonuclease)
- TSEN2 (tRNA splicing endonuclease subunit 2)
- NEIL3 (nei like DNA glycosylase 3)
- DICER1 (dicer 1, ribonuclease III)
- DGCR8 (DGCR8 microprocessor complex subunit)
- RAD50 (RAD50 double strand break repair protein)
- HMGA2 (high mobility group AT-hook 2)
- RAD51C (RAD51 paralog C)
- PLD6 (phospholipase D family member 6)
- PMS2 (PMS1 homolog 2, mismatch repair system component)
- DNASE2B (deoxyribonuclease 2 beta)
- RPP21 (ribonuclease P subunit p21)
- ELAC1 (elaC ribonuclease Z 1)
- RNASEL (ribonuclease L)
- NTHL1 (nth like DNA glycosylase 1)
- AGO1 (argonaute RISC component 1)
- DNASE1 (deoxyribonuclease 1)
- EME1 (essential meiotic structure-specific endonuclease 1)
- RNASE2 (ribonuclease A family member 2)
- N4BP2 (NEDD4 binding protein 2)
- TATDN1 (TatD DNase domain containing 1)
- MRE11 (MRE11 double strand break repair nuclease)
- ERCC1 (ERCC excision repair 1, endonuclease non-catalytic subunit)
- RNASEH2B (ribonuclease H2 subunit B)
- MBD4 (methyl-CpG binding domain 4, DNA glycosylase)
- RNASE4 (ribonuclease A family member 4)
- ZC3H12C (zinc finger CCCH-type containing 12C)
- ZC3H12A (zinc finger CCCH-type containing 12A)
- RIDA (reactive intermediate imine deaminase A)
- DBR1 (debranching RNA lariats 1)
- SETMAR (SET and mariner transposase domain methyltransferase)
- RNASE6 (ribonuclease A family member 6)
- AGO2 (argonaute RISC catalytic component 2)
- EME2 (essential meiotic structure-specific endonuclease subunit 2)
- PPP1R8 (protein phosphatase 1 regulatory subunit 8)
- FAN1 (FANCD2 and FANCI associated nuclease 1)
- RPS3 (ribosomal protein S3)
- RPP40 (ribonuclease P/MRP subunit p40)
- RNASE1 (ribonuclease A family member 1, pancreatic)
- PNKP (polynucleotide kinase 3'-phosphatase)
- RNASEH2A (ribonuclease H2 subunit A)
- SMUG1 (single-strand-selective monofunctional uracil-DNA glycosylase 1)
- ERCC5 (ERCC excision repair 5, endonuclease)
- POP7 (POP7 ribonuclease P/MRP subunit)
- NEIL2 (nei like DNA glycosylase 2)
- DROSHA (drosha ribonuclease III)
- XRCC3 (X-ray repair cross complementing 3)
- RNASE11 (ribonuclease A family member 11 (inactive))
- RNASEK (ribonuclease K)
- RNASEH1 (ribonuclease H1)
- POP1 (POP1 ribonuclease P/MRP subunit)
- RAG1 (recombination activating 1)
- APLF (aprataxin and PNKP like factor)
- PELO (pelota mRNA surveillance and ribosome rescue factor)
- ERN2 (endoplasmic reticulum to nucleus signaling 2)
- MUS81 (MUS81 structure-specific endonuclease subunit)
- TSNAX (translin associated factor X)
- EXO1 (exonuclease 1)
- DNASE2 (deoxyribonuclease 2, lysosomal)
- ANG (angiogenin)
- TEFM (transcription elongation factor, mitochondrial)
- TSN (translin)
- DNA2 (DNA replication helicase/nuclease 2)
- ENDOD1 (endonuclease domain containing 1)
- RNASET2 (ribonuclease T2)
- CPSF3 (cleavage and polyadenylation specific factor 3)
- APEX1 (apurinic/apyrimidinic endodeoxyribonuclease 1)
- MRPL44 (mitochondrial ribosomal protein L44)
- TSEN34 (tRNA splicing endonuclease subunit 34)
- ENDOG (endonuclease G)
- RPP25 (ribonuclease P/MRP subunit p25)
- ZC3H12D (zinc finger CCCH-type containing 12D)
- SMG6 (SMG6 nonsense mediated mRNA decay factor)
- TATDN3 (TatD DNase domain containing 3)
- POP5 (POP5 ribonuclease P/MRP subunit)
- NEIL1 (nei like DNA glycosylase 1)
- EXOG (exo/endonuclease G)
- FEN1 (flap structure-specific endonuclease 1)
- ZC3H12B (zinc finger CCCH-type containing 12B)
- PXDNL (peroxidasin like)
- GEN1 (GEN1 structure-specific endonuclease)
- ENDOV (endonuclease V)
- SLX4 (SLX4 structure-specific endonuclease subunit)
- TATDN2 (TatD DNase domain containing 2)
- POP4 (POP4 ribonuclease P/MRP subunit)
- G3BP1 (G3BP stress granule assembly factor 1)
- RBBP8 (RB binding protein 8, endonuclease)
- RCL1 (RNA terminal phosphate cyclase like 1)
- ENDOU (endonuclease, poly(U) specific)
- RPP30 (ribonuclease P/MRP subunit p30)
- ERN1 (endoplasmic reticulum to nucleus signaling 1)
- TSEN15 (tRNA splicing endonuclease subunit 15)
- RNASE7 (ribonuclease A family member 7)
- DCLRE1C (DNA cross-link repair 1C)
- DNASE1L2 (deoxyribonuclease 1 like 2)
- ZRANB3 (zinc finger RANBP2-type containing 3)

Gene list: endonuclease activity
Catalysis of the hydrolysis of ester linkages within nucleic acids by creating internal breaks. (Gene Ontology, GO_0004519)
Link: http://amigo.geneontology.org/amigo/term/GO:0004519
